GO term: neurotransmitter loading into synaptic vesicle
Species: Sus scrofa
Database: Gene Ontology annotations
Description: The active transport of neurotransmitters into a synaptic vesicle. This import is fuelled by an electrochemical gradient across the vesicle membrane, established by the action of proton pumps.
Identifier: GO:0098700
Synonyms: neurotransmitter import into synaptic vesicle; neurotransmitter uptake into synaptic vesicle; synaptic vesicle neurotransmitter loading
Parent terms: is a neurotransmitter transport; is a establishment of localization in cell; part of synaptic vesicle cycle
Child terms with annotated genes: aminergic neurotransmitter loading into synaptic vesicle (2)
Aspect: biological process
Evidence codes: IBA biological aspect of ancestor; IEA electronic annotation

Genes annotated directly (6):
- SLC17A5 (solute carrier family 17 member 5): involved in, IEA
- SLC17A6 (solute carrier family 17 member 6): involved in, IBA
- SLC17A7 (solute carrier family 17 member 7): involved in, IBA
- SLC17A8 (solute carrier family 17 member 8): involved in, IBA; IEA
- SLC18A2 (solute carrier family 18 member A2): involved in, IEA
- SLC32A1 (solute carrier family 32 member 1): involved in, IBA

Further genes annotated to more specific terms (1):
SLC18A1
